# AP-2 adaptor complex

Organism: Danio rerio
Source: Gene Ontology annotations
Aspect: cellular component
Evidence codes: IBA biological aspect of ancestor; IEA electronic annotation

A heterotetrameric AP-type membrane coat adaptor complex that consists of alpha, beta2, mu2 and sigma2 subunits, and links clathrin to the membrane surface of a vesicle, and the cargo receptors during receptor/clathrin mediated endocytosis. Vesicles with AP-2-containing coats are normally found primarily near the plasma membrane, on endocytic vesicles. In at least humans, the AP-2 complex can be heterogeneric due to the existence of multiple subunit isoforms encoded by different alpha genes (alphaA and alphaC).

Genes annotated directly (1):
- ap2a1 (adaptor related protein complex 2 subunit alpha 1): part of, IEA

Genes annotated directly: part of, IBA (4):
ap2m1a ap2m1b slc18a3a slc18a3b

Identifier: GO:0030122
Synonyms: HA2; HA2 clathrin adaptor
Parent terms: is a clathrin adaptor complex; is a plasma membrane protein complex; part of clathrin coat of endocytic vesicle; part of clathrin coat of coated pit
